Gene list: SCH
Species: Homo sapiens
Database: Enrichr library DepMap CRISPR GeneDependency CellLines 2023
Set type: genes whose CRISPR knockout reduces the fitness of a cancer cell line
Resource: https://depmap.org/

Genes (487):
ZNF433, PRDM10, KIF27, STAMBP, RPL15, TRIM33, WARS2, COQ3, ZNF426, SNRPD3, EXTL2, HNRNPH3, OLA1, KIAA1143, NUCKS1, DERL1, PABPC5, LCE3C, DUXA, PSTK, SETD5, HOXC6, CLK2, GOT2, ATP23,
SPIC, UCHL5, SYNPO2L, ILRUN, TSEN34, MRPL48, PPL, RRN3, SOX2, SNRNP48, CDK8, SRGN, MAP2K4, DYDC1, FLG2, BARHL2, CHD2, H2AC8, SOS1, MRPS15, BPNT1, NCOA4, SPRR1B, IDH3A, CLCC1,
NIT2, MITD1, RPRD1B, NRDC, COQ7, ZNF468, IDI1, COQ2, CFDP1, UBE2V1, PTCH1, THRAP3, TBC1D28, C3orf38, MTRES1, TBC1D5, NDUFA6, KCTD9, RRP8, RGL4, UBE2D4, TRIM61, SYCP1, RCOR2, PPP3CB,
TEFM, PXN, CD200, ASCC3, EEF1A1, LCE2C, RFC1, RPL36A, PTCD1, MRPL58, PDCL3, LCE1F, ANP32E, TRMT6, C1QBP, MINDY2, TADA2A, NCKAP5L, NDUFB1, WDR70, DDRGK1, EPC1, NDUFS7, SNX7, RPL35A,
CIAO2A, BAZ1B, PRPF39, TMEM97, KLRD1, MORC3, GSTO1, SUMO2, TMEM167B, TXNRD1, COCH, VCL, ATF7, RPL7L1, FOXM1, FOLH1, TAS2R39, RSRC2, CNBP, NDUFS2, MRPS2, CDC25A, FLT3LG, SMARCC1, RILP,
EBF1, SPINK14, THUMPD1, NCOR1, TACC3, DCP2, PIGS, KRT9, ZNF222, DENND1C, ZFP69, WDR36, FAM220A, INTS4, LRRC37B, MICOS10, UQCRB, FBXW7, ZBTB2, CCNB1IP1, TRNAU1AP, WDR76, TSHB, NOSTRIN, TMEM184C,
SMG1, FNDC7, PNISR, UVRAG, SDHB, RPS10, BCL2L15, UQCR11, MDM2, PCNP, HS3ST3A1, C5orf34, CMIP, MIPOL1, CERS2, ZRANB2, PRDX2, TM9SF2, ZNF689, STXBP3, PKN2, MAJIN, RPS6KA4, HEATR6, METTL17,
MCMDC2, INTS14, TYK2, EMC1, USP6, KRT8, ARF1, GNB4, BLTP2, TMEM42, PABIR1, RPS2, SCNM1, CCDC121, WDR73, RFWD3, LCN8, RCVRN, MRPL47, PDCD5, MSL1, MPHOSPH8, CPT2, ZNF486, LYSMD1,
TFAP2C, SCAF1, UFM1, NDUFB6, DIP2B, WDR26, KLF16, ATAD5, RPL13A, NDUFB4, SLC25A33, LRRC39, NR6A1, MEAF6, MTFMT, ITGB5, H3-3B, AHCYL1, TSPYL5, ELF2, WAC, PRORP, ADSS2, H1-2, AK2,
SELENOK, LLPH, PPM1D, DAP, NAP1L4, SERINC4, TSLIG3B, MAPKAP1, PRKRIP1, TM9SF4, STK3, SLC35D2, NDUFB5, SLC25A41, DDX19A, KIFBP, WDR44, PSME3, TSFM, ARL8B, SLC44A3, TMEM41B, C9orf78, RBIS, RBM7,
HDHD5, ALKBH4, MPPE1, NAMPT, FABP2, PRKAG1, ZNF682, UBE2H, SPTSSA, MRPS6, B4GALT3, ITGAV, MRPS25, SHC3, MRPS31, SPAG5, UFC1, SPCS1, XRCC4, SLC39A10, SEL1L, GPI, C1D, SOCS5, CENPO,
HAPSTR1, DDX1, MRPL24, DRG1, LARS2, COX19, DHODH, BARD1, C18ORF21, PCDHA8, MRPS35, MORN2, SUMO1, DLD, MYBL2, ARPP19, SEC62, METTL23, AKIRIN1, ATP13A3, TSLIG2, CEP126, NAA38, UQCRQ, ISYNA1,
NEK9, RAB13, FAM229A, RAB11A, SCAF11, SETDB1, MRPL18, ATXN7L3, HSF1, RWDD4, RRAGA, VEZF1, TMEM70, USE1, DNAJA1, MRPS27, GPR22, UBFD1, SDHAF2, BPIFB4, YWHAZ, MATR3, SPEF2, EPS15L1, BTAF1,
MIX23, CCL7, TEF, IL18, HIKESHI, RPL6, RAD52, EML4, CEND1, ARL1, SPTLC2, BRD7, CPAMD8, ZFP36L2, CIMAP3, COXFA4, PTPN1, ATP5MC1, SUGP2, MRPL3, SNTA1, BNIP3, CALCOCO2, VDAC2, MED19,
LENG1, PTRH2, CACNG3, HEXIM1, ATP5PO, MRPL17, CLN5, MYCBPAP, RICTOR, CCDC148, PIGH, CTDNEP1, RNASEH2A, USP46, ELMOD1, EP300, SAFB, MED7, VTN, BRS3, PTGES3, POLR2M, IQCB1, SLC35F5, PHF8,
PARL, TCEAL7, VPS52, EXOC8, FAR2, CCNB2, AASDHPPT, DOCK6, CCDC30, EGR2, VGLL3, GMNN, DIPK1A, ISCA1, TMEM178A, GLMN, SNX6, EDDM3B, CCNE1, HLA-DMA, COX5B, CNN1, BOLA3, SLC16A4, PRKAR2A,
REV3L, NDUFS1, RNF168, NDUFAF5, KRTAP19-6, YAP1, COIL, KCNH5, MRPL54, ZBED11, CDCA3, FCGR1A, RPSA, CYP3A5, UGT3A2, SHLD1, CLTCL1, EIF1AY, MRPL11, CCDC137, ZNF593, NDUFA13, RANBP1, ARHGEF33, SINHCAF,
BCDIN3D, COG4, RPL23A, RNASEK, POGZ, TBX3, NUP42, METTL5, GRSF1, CEP55, RAPGEF6, MTRF1L, MRPL50, TSPAN31, KLHL27, LTB4R, CHTF8, KRTCAP2, LRRC28, PI4KB, RPL21, SLC22A10, CNOT7, YPEL1, CMA1,
GTF2A1L, BAG4, GALK2, NXT1, C3orf62, KAT7, SLC20A1, TTC9C, ICE2, DAZL, RALGPS1, MRPL19, SEPHS2, SLC19A2, RPS6KB1, NME2, NEMP2, CRYBA1, ZMYM1, NACA2, INTS13, ODF1, TMEFF2, RHOT1, EIF3L,
CYP3A43, VPS29, MRE11, ME1, MRPL15, C8orf33, E2F3, NPM1, NAA30, TMEM14B, FERRY3, POM121
